floor plate
Mus musculus, Alliance of Genome Resources curated wild-type expression

Identifier: EMAPA:32684
Parent terms: part of central nervous system
Child terms with annotated genes: future midbrain floor plate (20); future hindbrain floor plate (20); neural tube floor plate (156); telencephalon floor plate (5); diencephalon floor plate (68); midbrain floor plate (119); metencephalon floor plate (102); myelencephalon floor plate (9); medulla oblongata floor plate (95); spinal cord floor plate (170); brain floor plate (10); future brain floor plate (6); rhombomere floor plate (12); hindbrain floor plate (59); future forebrain floor plate (2)
Aspect: anatomical structure
Further genes annotated only to more specific terms: 406

Genes expressed here (26):
- 9030622O22Rik (RIKEN cDNA 9030622O22 gene): (TS17, RNA in situ) PMID:24939938
- Ackr1 (atypical chemokine receptor 1): (TS19, immunohistochemistry) PMID:11444905
- Arx (aristaless related homeobox): (TS16, RNA in situ) PMID:11971879; (TS14, RNA in situ) PMID:11971879
- Cdh6 (cadherin 6): (TS19, immunohistochemistry) PMID:11171339
- Cxcl2 (C-X-C motif chemokine ligand 2): (TS20, immunohistochemistry) PMID:11444905
- Cxcr2 (C-X-C motif chemokine receptor 2): (TS20, immunohistochemistry) PMID:11444905
- Dmd (dystrophin, muscular dystrophy): (TS20, RNA in situ) PMID:7987307; (TS19, knock-in reporter) PMID:9626497
- Foxa1 (forkhead box A1): (TS16, RNA in situ) PMID:8187630; (TS20, RNA in situ) PMID:8187630; 9 more
- Foxa2 (forkhead box A2): (TS19, RNA in situ) PMID:8187630; (TS15, RNA in situ) PMID:11934155; 11 more
- Foxf1 (forkhead box F1): (TS14, RNA in situ) PMID:17962963; (TS20, RNA in situ) PMID:17962963
- Fuz (fuzzy planar cell polarity protein): (TS15, RNA in situ) PMID:21840926
- Hey1 (hairy/enhancer-of-split related with YRPW motif 1): (TS17, RNA in situ) PMID:10415358; (TS15, RNA in situ) PMID:10415358
- Lama3 (laminin, alpha 3): (TS22, RNA in situ) PMID:8081888; (TS25, RNA in situ) PMID:8081888
- Map3k5 (mitogen-activated protein kinase kinase kinase 5): (TS19, RNA in situ) PMID:17602894; (TS17, RNA in situ) PMID:17602894; 1 more
- Mtss2 (MTSS I-BAR domain containing 2): (TS16, RNA in situ) PMID:18413296
- Notch2 (notch 2): (TS14, knock-in reporter) PMID:10393120
- Pcdh1 (protocadherin 1): (TS16, RNA in situ) PMID:18729229
- Pkd2 (polycystin 2, transient receptor potential cation channel): (TS17, knock-in reporter) PMID:12062060
- Ptch1 (patched 1): (TS14, RNA in situ) PMID:8595881
- Rdh5 (retinol dehydrogenase 5): (TS18, RNA in situ) PMID:9539749; (TS16, RNA in situ) PMID:9539749
- Scrib (scribbled planar cell polarity): (TS14, RNA in situ) PMID:12499390
- Shh (sonic hedgehog signaling molecule): (TS14, RNA in situ) PMID:21111815; (TS14, RNA in situ) PMID:8595881; 13 more
- Slit3 (slit guidance ligand 3): (TS15, RNA in situ) PMID:10433822
- Sulf1 (sulfatase 1): (TS20, RNA in situ) PMID:25370455; (TS17, RNA in situ) PMID:18213582
- Sulf2 (sulfatase 2): (TS17, RNA in situ) PMID:18213582
- Tgfbr2 (transforming growth factor, beta receptor II): (TS20, RNA in situ) PMID:8541216
